Negative regulation of FGFR4 signaling
Homo sapiens, miEAA, miRPathDB Reactome mature

microRNAs (23):
- hsa-miR-376c-3p
- hsa-miR-4295
- hsa-miR-433-3p
- hsa-miR-7109-3p
- hsa-miR-3666
- hsa-miR-653-5p
- hsa-miR-130a-3p
- hsa-miR-6859-3p
- hsa-miR-140-5p
- hsa-miR-454-3p
- hsa-miR-96-3p
- hsa-miR-301b-3p
- hsa-miR-548b-3p
- hsa-miR-6846-3p
- hsa-miR-2054
- hsa-miR-584-5p
- hsa-miR-550a-3p
- hsa-miR-301a-3p
- hsa-miR-378a-3p
- hsa-miR-7973
- hsa-miR-6716-5p
- hsa-miR-9-3p
- hsa-miR-483-3p
